# unilateral

Organism: Homo sapiens
Source: Harmonizome dataset GeneRIF Biological Term Annotations
Set type: biological term
Association: gene-biological term associations from literature-supported statements describing functions of genes
Measurement: association by literature curation

Genes (51):
BRCA2, SPP1, CYP26C1, HGF, PORCN, CFH, NF2, RET, MYCN, RB1, FGFR1, FABP1, FOXI1, GJB6, GJB2, RBL1, EGFR, TP53, KCNJ10, AMH, KCNJ5, MME, RP1L1, MSX1, CFTR,
SOS1, BRCA1, KRT86, MIR31, CYP21A2, CYP26A1, CSF1, PAX6, HNF1B, BEST1, TGFB3, FGF3, COL18A1, ZEB2, RAF1, VHL, ERBB2, FGF23, SDHB, MIR10B, PRKACA, KIT, SLC26A4, RTN4, MIR21,
RP1
